positive regulation of protein autophosphorylation
Homo sapiens, miEAA, miRPathDB GO Biological process mature

microRNAs (14):
hsa-miR-3659, hsa-miR-6795-5p, hsa-miR-200b-3p, hsa-miR-6740-5p, hsa-miR-203a-3p, hsa-miR-200a-3p, hsa-miR-205-5p, hsa-miR-6887-5p, hsa-miR-429, hsa-miR-4678, hsa-miR-1-3p, hsa-miR-200c-3p, hsa-miR-206, hsa-miR-29b-3p
